Set: KIF3B
Species: Homo sapiens
Database: Harmonizome dataset Pathway Commons Protein-Protein Interactions
Description: kinesin family member 3B. The protein encoded by this gene acts as a heterodimer with kinesin family member 3A to aid in chromosome movement during mitosis and meiosis. The encoded protein is a plus end-directed microtubule motor and can interact with the SMC3 subunit of the cohesin complex. In addition, the encoded protein may be involved in the intracellular movement of membranous organelles. This protein and kinesin family member 3A form the kinesin II subfamily of the kinesin superfamily. [provided by RefSeq, Jul 2008] (NCBI Entrez Gene Database, 9371)
Link: http://www.ncbi.nlm.nih.gov/gene/9371
Set type: interacting protein
Association: protein-protein associations from low-throughput or high-throughput protein-protein interaction data
Measurement: association by data aggregation

Genes (29):
APC, APP, ARHGEF10, HLA-DPA1, HLA-DPB1, HLA-DQA1, HLA-DQA2, HLA-DQB1, HLA-DQB2, HLA-DRA, HLA-DRB1, HLA-DRB3, HLA-DRB4, HLA-DRB5, HNF4A, IFT20, KIF3A, KIFAP3, LMO2, LMO4, MAP3K10, MAP3K11, NEDD4L, RAB4A, RAB5A,
RAD21, SMC3, UBC, VHL
